chromaffin granule
Homo sapiens, Harmonizome dataset COMPARTMENTS Text-mining Protein Localization Evidence Scores

Specialized secretory vesicle found in the cells of adrenal glands and various other organs, which is concerned with the synthesis, storage, metabolism, and secretion of epinephrine and norepinephrine. (Gene Ontology, GO_0042583)

Set type: cellular component
Association: protein-cellular component associations from automated text-mining of biomedical literature
Measurement: association by text-mining

Genes (96):
- DBH (dopamine beta-hydroxylase)
- CHGA (chromogranin A)
- PENK (proenkephalin)
- CHGB (chromogranin B)
- ANXA7 (annexin A7)
- SLC18A2 (solute carrier family 18 member A2)
- SCG2 (secretogranin II)
- DNAH8 (dynein axonemal heavy chain 8)
- CPE (carboxypeptidase E)
- CPA6 (carboxypeptidase A6)
- CPB1 (carboxypeptidase B1)
- PNMT (phenylethanolamine N-methyltransferase)
- CGB7 (chorionic gonadotropin subunit beta 7)
- CGB5 (chorionic gonadotropin subunit beta 5)
- NPY (neuropeptide Y)
- ATP12A (ATPase H+/K+ transporting non-gastric alpha2 subunit)
- ATP4A (ATPase H+/K+ transporting subunit alpha)
- CGB3 (chorionic gonadotropin subunit beta 3)
- CGB8 (chorionic gonadotropin subunit beta 8)
- ATP8A1 (ATPase phospholipid transporting 8A1)
- NPS (neuropeptide S)
- CYB561A3 (cytochrome b561 family member A3)
- ATP6V0A1 (ATPase H+ transporting V0 subunit a1)
- ANXA2 (annexin A2)
- ANXA1 (annexin A1)
- SLC18A1 (solute carrier family 18 member A1)
- ANXA4 (annexin A4)
- TH (tyrosine hydroxylase)
- CYBRD1 (cytochrome b reductase 1)
- CALM3 (calmodulin 3)
- CALM1 (calmodulin 1)
- CALM2 (calmodulin 2)
- PDYN (prodynorphin)
- PIP5KL1 (phosphatidylinositol-4-phosphate 5-kinase like 1)
- SPECC1 (sperm antigen with calponin homology and coiled-coil domains 1)
- ATP11A (ATPase phospholipid transporting 11A)
- SYP (synaptophysin)
- PIP5K1B (phosphatidylinositol-4-phosphate 5-kinase type 1 beta)
- MGAM (maltase-glucoamylase)
- RAB3A (RAB3A, member RAS oncogene family)
- PIP5K1A (phosphatidylinositol-4-phosphate 5-kinase type 1 alpha)
- PCSK2 (proprotein convertase subtilisin/kexin type 2)
- NGF (nerve growth factor)
- ATP6V0E1 (ATPase H+ transporting V0 subunit e1)
- ANXA6 (annexin A6)
- NYNRIN (NYN domain and retroviral integrase containing)
- ATP6AP1 (ATPase H+ transporting accessory protein 1)
- POMC (proopiomelanocortin)
- CCDC27 (coiled-coil domain containing 27)
- PIP5K1C (phosphatidylinositol-4-phosphate 5-kinase type 1 gamma)
- LPO (lactoperoxidase)
- ACHE (acetylcholinesterase (Yt blood group))
- PAM (peptidylglycine alpha-amidating monooxygenase)
- UNC13B (unc-13 homolog B)
- PCSK1 (proprotein convertase subtilisin/kexin type 1)
- MIR4315-2 (microRNA 4315-2)
- MIR4315-1 (microRNA 4315-1)
- ATP6V1D (ATPase H+ transporting V1 subunit D)
- SCIN (scinderin)
- ATP6V1H (ATPase H+ transporting V1 subunit H)
- SERPINB1 (serpin family B member 1)
- ERF (ETS2 repressor factor)
- INS (insulin)
- SCG5 (secretogranin V)
- NSF (N-ethylmaleimide sensitive factor, vesicle fusing ATPase)
- TAC1 (tachykinin precursor 1)
- VAMP3 (vesicle associated membrane protein 3)
- STX1A (syntaxin 1A)
- AVP (arginine vasopressin)
- PLA2G1B (phospholipase A2 group IB)
- PRCD (photoreceptor disc component)
- UNC13A (unc-13 homolog A)
- SYT1 (synaptotagmin 1)
- RPH3A (rabphilin 3A)
- YWHAH (tyrosine 3-monooxygenase/tryptophan 5-monooxygenase activation protein eta)
- STMN3 (stathmin 3)
- APP (amyloid beta precursor protein)
- PHOX2A (paired like homeobox 2A)
- CTSD (cathepsin D)
- PLA2G15 (phospholipase A2 group XV)
- VAMP2 (vesicle associated membrane protein 2)
- ASCL1 (achaete-scute family bHLH transcription factor 1)
- GSN (gelsolin)
- HAND2 (heart and neural crest derivatives expressed 2)
- YWHAG (tyrosine 3-monooxygenase/tryptophan 5-monooxygenase activation protein gamma)
- SLC32A1 (solute carrier family 32 member 1)
- NTS (neurotensin)
- DBI (diazepam binding inhibitor, acyl-CoA binding protein)
- NAPA (NSF attachment protein alpha)
- FURIN (furin, paired basic amino acid cleaving enzyme)
- ARF6 (ARF GTPase 6)
- OCM (oncomodulin)
- RAB3C (RAB3C, member RAS oncogene family)
- RGS19 (regulator of G protein signaling 19)
- MGLL (monoglyceride lipase)
- OCM2 (oncomodulin 2)
